Organism: Homo sapiens
Source: DIANA-TarBase v9

Targets supported by Luciferase Reporter Assay, Microarrays (3):
COXFA4, MCM3, PSMA4

Targets supported by Luciferase Reporter Assay, PAR-CLIP (1):
- VEGFA (vascular endothelial growth factor A)

Targets supported by Microarrays (1983):
AAK1, ABCB10, ABCC1, ABCC3, ABCC4, ABCG2, ABHD14B, ABHD17C, ABHD2, ABHD5, ABHD6, ABLIM3, ABR, ACAD9, ACER3, ACOT7, ACOT9, ACOX2, ACSL1, ACSL3, ACSL5, ACTL6A, ADAM21, ADCK2, ADCY6,
ADCY7, ADCY9, ADGRL1, ADIRF, AGAP1, AGBL5, AGO2, AGPAT2, AHCYL1, AHNAK, AIDA, AIMP1, AKAP13, AKR1B1, AKT2, ALDH5A1, ALDH8A1, ALG10, AMD1, AMFR, AMIGO2, ANAPC15, ANG, ANGEL2, ANGPTL4,
ANKH, ANKHD1, ANKLE1, ANKRD10, ANKRD11, ANKRD18A, ANKRD22, ANKRD26, ANKRD37, ANKS6, ANLN, ANO1, ANO5, ANO6, ANP32E, ANTXR1, ANTXR2, AP1G1, AP1S2, AP2M1, AP3S1, AP4S1, APBB2, APC, API5,
APLP2, APOBEC3B, APOLD1, APOOL, APPBP2, APPL2, APRT, ARFGEF3, ARFIP1, ARHGAP11A, ARHGAP12, ARHGAP19, ARHGAP21, ARHGAP26, ARHGAP35, ARHGAP42, ARHGEF26, ARHGEF39, ARHGEF6, ARIH1, ARL4C, ARL6, ARL6IP6, ARMC8, ARMH3,
ARPC2, ARSB, ARSJ, ASAP1, ASAP2, ASCC2, ASF1B, ASPHD1, ASPM, ASTE1, ATAD1, ATAD2, ATAD5, ATF2, ATF4, ATF6, ATF7IP2, ATG12, ATL1, ATL2, ATL3, ATMIN, ATP11A, ATP11B, ATP2B1,
ATP2C1, ATP2C2, ATP6V0E2, ATP6V1C1, ATP7B, ATP8B1, ATP8B2, ATRN, ATXN2L, AUNIP, AURKA, AURKB, AVEN, B3GALNT1, B3GLCT, B3GNT3, B4GALT5, BACE2, BAG2, BAG3, BAG5, BANF1, BAP1, BARD1, BBS7,
BCAR3, BCAS4, BCKDK, BCL2L2, BCL7B, BCL9, BCLAF1, BCO2, BEAN1, BEND3, BEND6, BFSP1, BICD1, BICRAL, BID, BIRC3, BIRC5, BLM, BLOC1S1, BLTP3B, BMAL1, BMAL2, BMP2K, BMPR1A, BNIP2,
BOD1L1, BORA, BPTF, BRAF, BRCA1, BRCA2, BRD4, BRI3BP, BRIP1, BROX, BSPRY, BTC, BTRC, BUB1, BUB1B, BUD13, BZW1, C11orf24, C12orf43, C12orf75, C18orf54, C1orf116, C1orf216, C1orf226, C2CD2,
C3orf80, C4orf36, C5orf34, C8orf82, C9orf40, CA2, CAB39L, CABLES2, CACNA2D2, CADM4, CALB2, CALCB, CALHM2, CALML4, CAMK1D, CAMK2D, CAMK2N1, CAMK4, CAMSAP3, CANT1, CAPG, CAPRIN1, CARS1, CASK, CASP7,
CATSPER3, CAVIN1, CAVIN3, CBFA2T3, CBFB, CBX4, CBX5, CCDC110, CCDC112, CCDC15, CCDC150, CCDC167, CCDC18, CCDC34, CCDC50, CCDC6, CCDC68, CCDC69, CCDC88C, CCDC92, CCK, CCL20, CCL26, CCN3, CCNA2,
CCNB2, CCND1, CCNE2, CCNF, CCNJ, CCNQ, CCNYL1, CCSAP, CCSER2, CD109, CD164, CD24, CD47, CD55, CD99, CDA, CDC20, CDC25A, CDC25B, CDC25C, CDC27, CDC42EP1, CDC42EP3, CDC42EP4, CDC45,
CDCA2, CDCA3, CDCA4, CDCA5, CDCA7L, CDCA8, CDCP1, CDK1, CDK17, CDK2, CDK2AP1, CDK5RAP2, CDK8, CDKL1, CDKN1C, CDKN2A, CDKN2AIP, CDKN2C, CDKN3, CDS1, CEBPB, CENPA, CENPE, CENPF, CENPH,
CENPI, CENPK, CENPL, CENPM, CENPN, CENPO, CENPQ, CENPU, CENPW, CEP128, CEP135, CEP43, CEP44, CEP55, CEP57, CEP72, CEP76, CEP85, CEP97, CERS6, CETN2, CFAP20DC, CFAP418, CGNL1, CHAC1,
CHAC2, CHAF1A, CHAF1B, CHD2, CHD4, CHEK1, CHM, CHMP7, CHN1, CHP1, CHPT1, CHRNA5, CHST11, CHSY1, CHSY3, CHTF18, CIP2A, CISD2, CIZ1, CKAP2L, CKAP4, CKAP5, CKS1B, CKS2, CLIC3,
CLIC4, CLINT1, CLIP2, CLMP, CLSPN, CMC4, CMPK2, CMTM1, CMTM6, CNKSR3, CNOT3, CNOT6L, CNOT9, CNPY3, CNTLN, CNTNAP3, CNTRL, COA5, COBLL1, COCH, COG3, COL21A1, COL4A4, COLGALT1, COPS3,
COQ2, COQ7, CORO1C, CORO2B, COTL1, COXFA4L3, CPAP, CPD, CPM, CPNE2, CPPED1, CPSF6, CRACD, CREB1, CREB3L2, CREBL2, CRYBG1, CRYZ, CSPG4, CSTF3, CTBP1, CTCF, CTDSPL, CTDSPL2, CTSD,
CTSH, CTSV, CTTN, CUL1, CUL2, CUL3, CWC22, CXCL1, CXCL2, CXCL3, CXCL8, CXCR4, CXXC5, CYB5R2, CYB5R3, CYBRD1, CYP2S1, CYP4F11, CYRIB, DACT1, DAZAP1, DBF4, DBF4B, DBNDD1, DCAF1,
DCAKD, DCK, DCLRE1A, DCLRE1B, DCTN1, DDA1, DDIAS, DDIT3, DDIT4, DDX11, DDX39A, DDX46, DEK, DENND2A, DEPDC1, DEPDC1B, DEPDC4, DEPDC7, DGKG, DHCR24, DHFR, DHRS2, DHX9, DIAPH3, DIDO1,
DIP2A, DIRAS3, DIS3L, DISP1, DLG1, DLG5, DLGAP1, DLGAP5, DLX2, DMAC2, DMGDH, DMRT1, DNA2, DNAAF5, DNAJC1, DNAJC3, DNAJC6, DNAJC9, DNASE1L1, DNER, DNM1L, DNM2, DNM3, DNMT1, DNMT3B,
DOCK7, DOCK9, DOK4, DOLPP1, DONSON, DPH6, DPP4, DPY19L1, DPY19L4, DPYSL2, DPYSL3, DRC8, DSG2, DSN1, DTL, DUSP5, DUSP6, DUSP7, DUT, DYM, DYNC1I2, DYNC1LI2, DYNC2I2, DYNLL2, E2F1,
E2F8, EARS2, EBF2, ECHDC3, ECT2, EDC4, EEA1, EEF1A2, EEF1AKMT2, EEF1AKMT3, EFR3A, EGF, EGFR, EGLN3, EGR1, EHBP1L1, EHD2, EID3, EIF1, EIF2S2, EIF2S3, EIF3J, EIF4E3, EIF5A, ELAVL1,
ELL2, ELMO2, ELOVL6, ELP4, EMB, EMC9, EME1, EML1, EMP1, EMP3, EMSY, ENO2, ENOX2, ENPP1, ENPP5, ENSA, EOGT, EPAS1, EPB41L2, EPB41L5, EPDR1, EPHX4, EPS15, ERAP1, ERC1,
ERCC1, ERCC6L, ERFE, ERGIC1, ERLN, ERMP1, ERO1A, ERVMER34-1, ESCO2, ESPL1, ETS1, EVL, EVPL, EXO1, EXOSC8, EXT2, EYA3, EZH2, EZR, FAABTP, FAM107B, FAM117B, FAM13A, FAM13B, FAM149A,
FAM161A, FAM168A, FAM169A, FAM171B, FAM216A, FAM222A, FAM76B, FANCA, FANCB, FANCD2, FANCG, FANCI, FANCL, FANCM, FARP1, FBXL14, FBXO11, FBXO17, FBXO8, FCHO1, FCHSD2, FEN1, FERMT1, FERMT2, FERRY3,
FGD6, FGF19, FGF2, FGFBP1, FGFR2, FIRRM, FKBP14, FKBP1B, FKBP5, FKRP, FKTN, FLNA, FLNC, FLVCR1, FMC1, FMR1, FNBP1, FNIP1, FOS, FOSL1, FOXA3, FOXK2, FOXM1, FOXO3, FOXRED2,
FSIP1, FUT4, FYN, FZD1, FZD3, FZD7, G2E3, GABPB2, GAREM1, GAREM2, GAS2L3, GATD1, GCLM, GCNT3, GDA, GDAP1, GDE1, GEM, GEN1, GET3, GFI1, GFPT1, GGA2, GGH, GINS2,
GINS3, GINS4, GJB2, GJB3, GJC1, GKAP1, GLB1L2, GLIS2, GLMP, GLS, GLYR1, GM2A, GMNN, GMPS, GNA11, GNA12, GNAQ, GNAZ, GNB2, GNE, GNL3, GNS, GOPC, GPALPP1, GPAT3,
GPATCH2L, GPD1L, GPD2, GPR107, GPR143, GPR161, GPRC5B, GPSM2, GPT2, GPX8, GRB10, GRB2, GSPT1, GSTCD, GTF2E1, GTF2H1, GTF2I, GTF2IRD1, GTPBP6, GTSE1, GULP1, H1-0, H1-10, H2AX, H2AZ1,
H4C1, HACD3, HAT1, HAUS1, HAUS3, HAUS8, HCFC1R1, HDAC4, HDAC9, HECTD2, HECTD3, HEG1, HELLS, HES1, HEY1, HIP1, HIRIP3, HIVEP1, HIVEP2, HJURP, HLF, HLTF, HMG20B, HMGA1, HMGCS1,
HMGN2, HMGXB4, HMMR, HNRNPA3, HNRNPAB, HNRNPDL, HNRNPH3, HNRNPLL, HNRNPUL1, HOMER1, HOOK1, HOOK3, HOXA13, HOXA5, HOXC9, HP1BP3, HPCAL1, HPF1, HPS3, HRG, HS3ST1, HSD17B6, HSDL1, HSPA2, HSPBP1,
HTATIP2, HTR1D, HTR7, HUS1B, HYCC1, HYI, HYKK, HYLS1, IARS1, ICE1, ID1, IER2, IER3, IFNLR1, IFT25, IFT70A, IFT70B, IGF2R, IGFBP2, IGSF5, IKZF4, IL13RA1, IL15, IL17RB, IL18R1,
IL1R1, IL1RAP, IL20RB, IL22RA1, IL27RA, IL6ST, ILK, ILRUN, IMMP1L, IMPA2, INAFM1, INCENP, INF2, ING1, ING3, INPP5A, INPP5F, INSIG1, INSR, INTS4, INTS7, IPO5, IPO9, IQCE, IQGAP1,
IQGAP3, IRX3, IRX4, IRX5, ISL1, ISOC1, ITGA3, ITGA5, ITGA6, ITGB1, ITGB3BP, ITGB4, ITGB5, ITPKA, ITPRIP, IVL, JADE3, JAK2, JAZF1, JDP2, JHY, JMJD8, JPH1, JPT1, KANSL3,
KAT2B, KAT6A, KAT8, KATNAL1, KBTBD11, KBTBD8, KCMF1, KCNH2, KCNK6, KCNN4, KCNQ2, KCNS3, KCTD12, KCTD20, KCTD21, KCTD9, KDM2B, KDM3B, KDM6A, KHDC1, KIAA0040, KIAA0232, KIAA1586, KIAA2013, KIDINS220,
KIF11, KIF14, KIF15, KIF18A, KIF18B, KIF1B, KIF20A, KIF20B, KIF21B, KIF22, KIF2C, KIF4A, KIF5C, KIFC1, KISS1R, KLF10, KLF3, KLF4, KLF5, KLF7, KLF9, KLHDC10, KLHL13, KLHL41, KLHL5,
KLK6, KLK7, KMT5A, KMT5B, KNL1, KNSTRN, KNTC1, KPNA1, KPNB1, KRCC1, KRIT1, KRT222, L3MBTL3, LAMC1, LAMC2, LAMP2, LAMP3, LANCL2, LASP1, LCORL, LDLR, LDLRAP1, LEMD1, LEMD3, LGALS1,
LHFPL2, LHPP, LHX2, LIG1, LIMCH1, LIMK1, LIN54, LIN7A, LIN9, LINC01119, LINGO1, LINS1, LIPG, LMBR1, LMCD1, LMNB1, LNPEP, LNPK, LONRF2, LPAR5, LPCAT2, LPGAT1, LRIG3, LRP12, LRP4,
LRP8, LRR1, LRRC41, LRRC49, LRRC8B, LRRC8C, LRRC8E, LRRCC1, LRRFIP1, LSM14B, LSM5, LUC7L, LVRN, LY6E, LYN, LYPD6, LYPD6B, LZTFL1, MACIR, MACO1, MACROH2A2, MAD2L1, MAFF, MAFG, MAGOHB,
MAL2, MALL, MALT1, MAMDC2, MAML1, MAN2B2, MANEA, MAP1S, MAP2, MAP3K14, MAP3K20, MAP3K3, MAP3K5, MAP3K9, MAP4, MAP4K1, MAP4K3, MAPK6, MAPK9, MAPKAP1, MAPKAPK5, MASTL, MAT2A, MATCAP2, MAZ,
MBD5, MBNL1, MBNL3, MBOAT1, MBOAT2, MCM10, MCM2, MCM4, MCM6, MCM7, MCMBP, MCPH1, MCU, MCUB, MCUR1, MDC1, MDFIC, MED15, MED16, MED28, MED30, MEF2A, MELK, MELTF, MEOX1,
MET, METTL2B, METTL4, MFAP3L, MFGE8, MFSD6, MGAT4A, MGLL, MGRN1, MICU1, MID2, MIF4GD, MILR1, MIS12, MIS18A, MIS18BP1, MISO1, MKRN1, MKX, MLEC, MLF2, MLH3, MLKL, MMD, MMP20,
MMRN2, MMUT, MN1, MND1, MNS1, MOB4, MOK, MOSMO, MOXD1, MPC2, MPP2, MPRIP, MPZ, MPZL2, MRAP2, MRPS11, MRPS7, MSANTD2, MSH6, MST1R, MT1E, MT1F, MT1H, MT1X, MT2A,
MTBP, MTFR2, MTHFD2, MTX2, MXD1, MXD3, MXRA7, MYADM, MYB, MYBL2, MYC, MYCBP2, MYD88, MYH9, MZT1, NAA40, NAA50, NAB1, NAGA, NAP1L4, NASP, NAV1, NAV3, NBL1, NBPF9,
NCAPD2, NCAPD3, NCAPG, NCAPG2, NCAPH, NCAPH2, NCBP1, NCK2, NCKAP1, NCOA1, NCOA6, NCOR1, NCS1, NDC80, NDE1, NDRG1, NDST1, NDST2, NDUFAF5, NEDD1, NEDD4, NEIL3, NEK1, NEK2, NEK3,
NEMP1, NEO1, NET1, NETO2, NEURL1B, NF2, NFAT5, NFIA, NFIB, NFIC, NFIL3, NFYB, NGFR, NHLRC2, NHSL1, NIBAN1, NICN1, NIN, NIPAL2, NKAP, NLK, NLRP11, NMB, NME6, NMT2,
NMU, NOS3, NOTCH2NLA, NPLOC4, NPW, NQO1, NR1H3, NR3C1, NRGN, NRIP1, NRM, NRTN, NSD1, NSD2, NSD3, NSMCE2, NT5E, NTN4, NTS, NTSR1, NUBP1, NUCB2, NUDT1, NUF2, NUP210,
NUP43, NUP58, NUP62, NUP62CL, NUP98, NUS1, NUSAP1, OAS3, OGFOD3, OGFRL1, OIP5, OLFML2A, ORC1, ORC6, OSBPL11, OSBPL6, OSCP1, OSMR, OSR2, OXCT1, OXSR1, OXTR, P2RX5, P3H3, P4HB,
PABIR2, PACSIN2, PAFAH1B1, PAG1, PAK1, PAK2, PAK4, PALM3, PALS2, PAMR1, PANK4, PAPOLA, PAPSS2, PAQR4, PAQR5, PARG, PARM1, PARP16, PARPBP, PATJ, PAX6, PBK, PBLD, PBRM1, PBX3,
PCDH7, PCDHB14, PCIF1, PCK2, PCLAF, PCMT1, PCOLCE2, PCSK9, PDAP1, PDCD4, PDE3B, PDE7A, PDGFA, PDIA3, PDK1, PDLIM3, PDLIM7, PDS5A, PDS5B, PEMT, PEX13, PEX39, PFKFB3, PFN1, PGAP4,
PGBD1, PGM1, PGP, PHACTR2, PHACTR4, PHC2, PHF10, PHF19, PHF20L1, PHIP, PHLDA1, PHTF2, PI4KA, PIAS1, PIF1, PIGF, PIGN, PIGX, PIK3AP1, PIK3C2A, PIK3CA, PIM2, PIM3, PIMREG, PIN1,
PIP4P2, PIR, PITPNM3, PITX1, PITX2, PJA2, PKIG, PKMYT1, PKN2, PKN3, PKNOX1, PKP4, PLAA, PLAGL2, PLAT, PLAU, PLAUR, PLCB4, PLEC, PLEK2, PLEKHA2, PLEKHA7, PLEKHA8, PLEKHH2, PLEKHM3,
PLK1, PLK4, PLOD1, PLOD2, PLPP3, PLPPR4, PM20D2, PMCH, PMF1, PNP, POC1A, POC1B, POFUT4, POGLUT3, POLA1, POLA2, POLD1, POLE, POLE2, POLE4, POLQ, POLR2E, POLR2J, POLR3C, POMGNT2,
POPDC3, PPARA, PPARG, PPDPF, PPFIA4, PPL, PPM1B, PPM1F, PPP1R14C, PPP1R1C, PPP1R26, PPP2R3A, PPP3CB, PPP4R1, PPP4R3B, PPP4R4, PRC1, PRDM10, PRELID3A, PRIM1, PRIM2, PRIMA1, PRKAA1, PRKX, PRPF38A,
PRPS2, PRR11, PRR12, PRRG1, PRRG4, PRSS12, PRTFDC1, PSAT1, PSIP1, PSMC3IP, PSMD3, PSRC1, PTBP2, PTEN, PTER, PTGFRN, PTGS1, PTK2, PTPN11, PTPN20, PTPRR, PTTG1, PUDP, PURA, PXK,
PXYLP1, QSER1, QSOX2, R3HDM2, RAB11FIP3, RAB11FIP5, RAB12, RAB14, RAB27A, RAB27B, RAB31, RAB3IP, RAB5B, RAB7A, RABGGTB, RAC3, RACGAP1, RAD1, RAD18, RAD21, RAD23B, RAD51, RAD51AP1, RAD51C, RAD54B,
RAD54L, RALB, RALY, RANBP3, RANBP9, RAP1GDS1, RAPGEF1, RAPGEF6, RAPH1, RASSF2, RASSF3, RBBP4, RBCK1, RBFOX2, RBL1, RBM14, RBM15, RBM20, RBM3, RBM33, RBM34, RBM4B, RBMS1, RBPMS, RCBTB2,
RCOR3, RDM1, RECK, RECQL4, REEP1, REEP4, REL, RELL2, RERE, RFC1, RFC2, RFC3, RFC4, RFC5, RFWD3, RFX2, RFX7, RGS17, RGS3, RHEB, RHNO1, RHOBTB3, RHOG, RHOT1, RIBC2,
RIF1, RILPL1, RIPOR1, RLF, RMI1, RMI2, RNASE4, RNASEH2A, RNASEH2C, RNF130, RNF138, RNF145, RNF146, RNF182, RNF24, RNF4, ROR1, RP9, RPGR, RPP25, RPP30, RPRD1A, RPS15A, RPS28, RPS6KA1,
RPS6KA3, RPS6KB1, RRAS, RRM2, RRP7A, RSPRY1, RTKN2, RTN3, RTN4, RUFY2, RUNDC3B, RXYLT1, RYBP, RYR1, S100A2, S100A4, SACK1B, SACK1D, SACM1L, SAMHD1, SAP130, SAPCD2, SARS1, SART3, SASS6,
SAYSD1, SBF2, SBK1, SCAF8, SCAI, SCAP, SCARA3, SCD, SCFD2, SCG5, SCLT1, SCMH1, SCN5A, SDC3, SDR16C5, SEC24B, SECISBP2, SEH1L, SELENON, SELENOO, SEMA3E, SEMA4B, SEMA4D, SEMA6A, SENP1,
SENP6, SEPHS1, SEPHS2, SEPTIN11, SEPTIN3, SEPTIN6, SERINC5, SERPINE2, SERPINI1, SERTAD2, SESTD1, SETD2, SETD3, SETD7, SFMBT1, SFXN2, SGCB, SGCE, SGIP1, SGMS1, SGO1, SGO2, SGSM1, SH2B2, SH2B3,
SH2D4A, SH3BP4, SH3BP5, SH3GL1, SH3KBP1, SHB, SHCBP1, SHISA8, SHOC2, SHPK, SHROOM2, SHROOM3, SHTN1, SIAH1, SIGMAR1, SIK2, SIRPA, SIVA1, SKA1, SKA2, SKA3, SLAIN2, SLC10A7, SLC12A2, SLC16A7,
SLC16A9, SLC19A2, SLC1A4, SLC1A5, SLC20A1, SLC25A10, SLC25A22, SLC25A33, SLC25A37, SLC25A43, SLC27A6, SLC2A4RG, SLC30A6, SLC31A1, SLC35A3, SLC35F5, SLC3A2, SLC41A2, SLC43A3, SLC44A1, SLC44A2, SLC45A3, SLC68A1, SLC71A3P, SLC7A11,
SLC7A5, SLC9A3-OT1, SLF1, SLFN5, SLK, SLMAP, SMAP2, SMARCA2, SMARCC2, SMC2, SMC3, SMC4, SMC5, SMCO4, SMG6, SMS, SNAI2, SNAI3, SNAP29, SNAPC3, SNTB2, SNUPN, SNX10, SNX12, SNX25,
SNX5, SOCS5, SORL1, SOWAHA, SOWAHC, SP1, SP2, SPAG5, SPARCL1, SPC24, SPC25, SPCS1, SPCS3, SPDL1, SPECC1, SPHK1, SPICE1, SPIN1, SPINK2, SPMIP4, SPOP, SPP1, SPRED1, SPRY2, SPRY4,
SRCAP, SRD5A3, SRGAP2C, SRPK1, SRPK2, SRR, SRSF11, SRSF4, SSBP2, SSNA1, SSX2IP, ST3GAL6, ST6GALNAC3, STAG1, STAM2, STAMBPL1, STARD3NL, STAU1, STAU2, STC2, STEAP1, STIL, STIM2, STK10, STK25,
STK26, STK3, STK38L, STK39, STMN1, STMN3, STON2, STOX1, STRADB, STRIP2, STRN, STX5, STYX, SUCO, SUMO3, SUN1, SUN3, SUPT20H, SUV39H1, SVBP, SVIL, SVIP, SYBU, SYDE2, SYNE2,
SYT1, SYT17, SYTL3, TAB3, TACC3, TAF13, TAF1B, TAF5, TAF6, TAGLN2, TANC2, TANGO2, TAOK3, TAPBP, TBC1D1, TBC1D16, TBC1D20, TBC1D24, TBC1D30, TBC1D4, TBC1D8, TBL1X, TBP, TC2N, TCEAL9,
TCERG1, TCF12, TCF19, TCF3, TCTA, TEAD1, TEDC2, TENT4A, TENT4B, TENT5C, TESK1, TET1, TEX19, TFDP1, TFPI, TGFB1I1, THAP10, THAP12, THG1L, THOC6, THTPA, TIAM1, TICRR, TIFA, TIMP2,
TINF2, TIPIN, TK1, TLCD4, TLE2, TLE5, TLR1, TLX3, TMCC1, TMCC3, TMCO1, TMED4, TMEFF2, TMEM107, TMEM141, TMEM14A, TMEM154, TMEM158, TMEM160, TMEM170B, TMEM184B, TMEM185B, TMEM201, TMEM214, TMEM237,
TMEM25, TMEM268, TMEM61, TMEM65, TMEM98, TMEM9B, TMOD2, TMSB4X, TMT1B, TNFRSF11A, TNFRSF12A, TNFRSF1A, TNIK, TNPO3, TNRC6B, TOGARAM1, TONSL, TOP2A, TOP2B, TOPBP1, TOR4A, TP53BP2, TPBG, TPK1, TPM1,
TPM4, TPST1, TPX2, TRA2B, TRAF6, TRAIP, TRDMT1, TRERF1, TRHDE, TRIB3, TRIM24, TRIM33, TRIM47, TRIM56, TRIM59, TRIM9, TRIOBP, TRIP13, TROAP, TRPC1, TRPC3, TSEN15, TSHZ1, TSPAN18, TSPAN31,
TSPAN4, TSPAN7, TSR2, TSTD1, TTC1, TTC39B, TTC7B, TTC8, TTF2, TTI1, TTK, TUBA1C, TUBA4A, TUBB4B, TUBE1, TUBGCP3, TUBGCP4, TULP3, TWIST1, TWSG1, TXNDC12, TXNDC16, TYMS, TYRO3, UACA,
UAP1L1, UBALD2, UBAP2L, UBE2E2, UBE2J1, UBE2K, UBE2T, UBE2V2, UBE4B, UBL3, UBQLN1, UBR3, UBR7, UBXN2B, UBXN8, UCKL1, UEVLD, UFL1, UFSP2, UGGT1, UGGT2, UGT8, UHRF1, UNC13A, UNG,
UQCC3, URGCP, USF3, USP1, USP12, USP16, USP27X, USP31, USP33, USP37, USP6NL, UTRN, UTS2, UVRAG, VAMP1, VAMP7, VANGL1, VAPA, VASH2, VASP, VAX2, VCAN, VEZT, VGF, VRK1,
VSIG10, VSIG10L, VSNL1, WASHC5, WDFY3, WDHD1, WDR20, WDR4, WDR48, WDR5, WDR54, WDR72, WDR76, WDR77, WEE1, WLS, XK, XPOT, XRCC1, XRCC3, XXYLT1, XYLT1, YAF2, YEATS2, YIPF6,
ZBED8, ZBTB2, ZBTB20, ZBTB37, ZC2HC1A, ZC3H12C, ZCCHC12, ZFP37, ZFR, ZFYVE27, ZFYVE28, ZMIZ1, ZMYM4, ZMYND19, ZMYND8, ZNF100, ZNF112, ZNF114, ZNF165, ZNF184, ZNF197, ZNF23, ZNF232, ZNF234, ZNF239,
ZNF25, ZNF250, ZNF268, ZNF273, ZNF275, ZNF282, ZNF292, ZNF32, ZNF322, ZNF329, ZNF33A, ZNF33B, ZNF34, ZNF35, ZNF354B, ZNF37A, ZNF385B, ZNF398, ZNF416, ZNF430, ZNF432, ZNF440, ZNF45, ZNF468, ZNF488,
ZNF510, ZNF512, ZNF519, ZNF532, ZNF548, ZNF57, ZNF573, ZNF574, ZNF580, ZNF585B, ZNF592, ZNF609, ZNF615, ZNF618, ZNF639, ZNF649, ZNF652, ZNF664, ZNF680, ZNF689, ZNF700, ZNF701, ZNF704, ZNF746, ZNF85,
ZRANB1, ZSCAN16, ZSCAN20, ZSCAN29, ZSCAN31, ZWILCH, ZWINT, ZXDC

Targets supported by Microarrays, PAR-CLIP (172):
AAR2, ACBD5, ADIPOR2, AGFG1, AGO3, AMMECR1L, APP, ARHGAP32, ARHGDIA, ARID1A, ARL13B, ARMC1, ARPP19, ASNS, B3GNT2, BHLHE40, BNIP1, BPNT2, C4orf46, CALU, CAMTA1, CBX1, CCNB1, CDC123, CDC6,
CDC7, CDCA7, CDK4, CDK6, CDT1, CEBPG, CFL2, CKAP2, CLCC1, CNIH4, CNOT1, CNOT4, CNOT7, CRKL, CSNK1G3, CXADR, DAXX, DCAF12, DCUN1D5, DERL1, DESI2, E2F2, EIF5, EMD, EMP2,
EP300, ERGIC2, FAT4, FBXL20, FBXO5, FGFRL1, FHL1, FIGNL1, FJX1, FNDC3B, FUT1, FZD6, GARRE1, GINS1, GLCE, GORASP2, GSE1, HASPIN, HDGF, HIPK2, HMGB1, HNRNPA0, HNRNPD, HSF2, IGF2BP2,
INSIG2, IVNS1ABP, JADE1, JARID2, KCTD6, KDELR2, KIF13A, KIF23, KLF2, KPNA6, LBR, LIFR, LMNB2, LRCH1, LYRM7, MAP2K4, MAP3K21, MAPK1, MAPRE2, MCM5, MKI67, MRPS27, MTCL1, MTMR6, MXI1,
MYO5A, NFE2L1, NKIRAS2, NOTCH2, NPM3, NRF1, NUDC, OSBPL8, OSBPL9, PATL1, PCGF5, PEG10, PHGDH, PIM1, PKM, PMAIP1, POU2F1, PPP2R2A, PPP3R1, PRKAR2B, PRKD3, PTGR2, RAB23, RAN, RC3H2,
REEP3, RIOX1, RMND5A, RNF11, RNF220, RRM1, RUNX3, SETX, SIN3A, SLC38A1, SLC7A1, SMAD4, SMC1A, SMIM13, SNRPA, SNX4, SPATS2, SPIN4, SSR1, STK17B, SYNCRIP, TAF9B, TAOK1, TDRD7, TES,
TMEM123, TMEM39B, TMPO, TMTC3, TNPO1, TRRAP, TUBA1B, TUBB, TWF1, UBE2C, UBE2D2, UBE2S, UBQLN2, VPS25, XIAP, YWHAB, ZHX1, ZNF148, ZNF318, ZNF367, ZNF629, ZNF850

Targets supported by PAR-CLIP (504):
ABCF2, ABI1, ABITRAM, ACADSB, ACP1, ACTB, ACTG1, ACTN1, ADAM10, ADAMTS16, ADNP, AFTPH, AGO1, AGPAT5, AHI1, AKAP1, AKAP11, ANKFY1, ANKRD12, ARHGAP5, ARL2, ARL2BP, ARL5B, ARV1, ASXL2,
ATP13A3, ATP1B1, ATP5F1B, ATXN3, BACH1, BAZ1B, BAZ2A, BBX, BCCIP, BCL11A, BCOR, BRD2, BRINP1, BRMS1L, BSG, BSND, BTAF1, BTBD3, BTG1, C11orf58, C19orf48P, C2CD2L, C5orf15, C5orf24, CALD1,
CALM1, CALR, CAND1, CAPN2, CAPZA1, CARM1, CAV1, CBX3, CCAR2, CCDC14, CCDC43, CCNT1, CCT6A, CDC5L, CDIPT, CDK12, CDK5R1, CDKL2, CERS2, CGGBP1, CGN, CHAMP1, CHERP, CHIC1, CHMP1B,
CLDND1, CLTC, CNOT8, COL4A1, COQ10B, COX7A2L, CPEB4, CPOX, CREBBP, CREBRF, CRTC2, CSTF1, CTNNB1, CTNND2, CTSL, CUEDC2, DCAF7, DDI2, DENND4B, DENND5B, DGCR8, DHX15, DIAPH1, DICER1, DNAAF2,
DNAH1, DNAJA2, DNAJB9, DPH2, DPP9, DST, DUSP8, DVL3, DYRK1A, DYRK2, E2F3, EAF1, EEF1A1, EEF2, EFNA3, EFNA5, EGFL8, EGR2, EIF3D, EIF4ENIF1, EIF4G2, ELMOD2, ELOVL5, EN2, ENAH,
ENO1, ERH, ESD, ETF1, ETS2, EWSR1, EXOC8, EXOSC2, FAM120A, FAM222B, FAM8A1, FAM91A1, FBL, FBXL5, FBXO28, FCF1, FHIP2A, FLOT1, FOXK1, FUBP1, FUBP3, G3BP1, GAN, GANAB, GATA2,
GATA6, GATAD1, GHITM, GNB4, GNPDA1, GOLPH3, GPRC5A, GTF3C2, GTF3C4, H4C14, HDGFL2, HINT1, HMGA2, HNRNPF, HNRNPH1, HOXA3, HOXC8, HSBP1, HSP90AA1, HSPA4, ICMT, IFI27L2, IGF1R, INA, INO80D,
INSM1, INTS14, IRF2BP2, IRS4, ITM2B, ITPRID2, IZUMO1R, JAKMIP2, JMY, KANSL1, KDELR1, KHDC4, KHSRP, KIF3A, KIF5B, KLF11, KLHL15, KMT2D, LARP1, LARP4B, LATS1, LCMT2, LCOR, LDHA, LGI3,
LIN7C, LOC128125816, LOC128125822, LRIF1, LRRC58, LRRC59, LRRC8D, LSM11, LSM14A, LUZP1, M6PR, MAN1A1, MAP1B, MAP7D1, MAPK1IP1L, MARCHF7, MATR3, MCL1, MDM2, MDM4, MED13, MED13L, MED14, MED6, METTL21A,
MEX3C, MFAP3, MIB1, MID1, MIER1, MKLN1, MOB1B, MOV10, MPHOSPH9, MRPL33, MRPS30, MRTFB, MT-CYB, MT-ND1, MT-ND4, MT-ND5, MTCL2, MTF1, MYRIP, NAA30, NACA, NCOA3, NCOR2, NDUFA12, NDUFB11,
NDUFS2, NFXL1, NHSL3, NOC3L, NOL7, NOP56, NOP58, NPR3, NR4A2, NRDC, NRSN2, NRXN2, NUCLEOLIN, NUDT3, NUFIP2, NUP88, ORMDL3, OTUD3, PARP1, PCBP1, PCDH19, PDE6D, PDP2, PDZD8, PEDS1-UBE2V1,
PERP, PFKP, PGS1, PHF3, PHLPP2, PIP4K2A, PLAG1, PLXNA4, PNISR, PNMA2, POGK, POGZ, POLR2B, POLR2F, POLR3G, PPIB, PPIL1, PPIL4, PPM1A, PPP1CC, PPP2CA, PPP2R1A, PRCC, PRKAG1, PRPF8,
PRPS1, PRR14L, PRRC1, PRSS33, PSD3, PSENEN, PSMA7, PSMB2, PSMB5, PSMC4, PSMD11, PSMG2, PTBP1, PUM1, PUM2, PURB, PUS10, PWP1, PXDC1, PYCR1, RAB10, RAB5IF, RAB9A, RAP2C, RASGRF2,
RBBP7, RBM12, REST, RFK, RFTN1, RFX5, RHOC, RIMOC1, RNF111, RNF167, RNF217, RO60, RPL38, RPS14, RRP12, RTCA, SBDS, SCAF4, SCAMP1, SCML1, SCP2, SCRT1, SDCBP, SDF4, SDHB,
SECISBP2L, SENP5, SERBP1, SERTAD3, SERTAD4, SESN1, SESN2, SESN3, SETD1A, SF3B3, SFPQ, SH3BGRL2, SIKE1, SLC19A1, SLC25A28, SLC25A3, SLC38A2, SLC39A10, SLC41A1, SLC60A2, SLC6A11, SLCO4C1, SMAD5, SMARCA4, SMG8,
SNAPC1, SNCA, SNTB1, SNX19, SNX27, SOCS4, SON, SOX4, SP3, SPATA2, SPPL3, SPTLC1, SREK1, SRRM2, SRSF1, SRSF7, SSB, SSH2, SSRP1, SSU72, STK24, SUGP2, SUPT16H, SV2A, SYPL1,
TACC1, TADA2B, TAF9, TASOR2, TAX1BP1, TCF7L2, TCP1, TEF, TET2, THAP1, THAP5, TIMP3, TMED2, TMED7, TMEM177, TMEM182, TMEM234, TMEM267, TMEM41B, TMEM70, TNRC6A, TOMM22, TOMM5, TOPORS, TOR1AIP2,
TP53INP1, TRIM46, TSC22D4, TSHZ3, TTLL12, TXLNA, UBC, UBE2G2, UBE2M, UBE2R2, UBN2, UCHL3, UCK1, UGCG, UHMK1, UQCRQ, USP46, VRK2, XBP1, YAP1, YARS1, YY1, ZBTB10, ZBTB21, ZBTB25,
ZBTB47, ZC3HAV1, ZDHHC5, ZEB1, ZFHX3, ZFP57, ZFP62, ZFP82, ZFP91, ZFX, ZIC2, ZIC5, ZNF107, ZNF12, ZNF121, ZNF134, ZNF175, ZNF207, ZNF217, ZNF264, ZNF267, ZNF28, ZNF304, ZNF331, ZNF415,
ZNF419, ZNF426, ZNF44, ZNF446, ZNF454, ZNF460, ZNF462, ZNF507, ZNF518B, ZNF529, ZNF543, ZNF549, ZNF551, ZNF562, ZNF585A, ZNF589, ZNF614, ZNF620, ZNF621, ZNF641, ZNF644, ZNF678, ZNF687, ZNF721, ZNF776,
ZNF778, ZNF84, ZNF875, ZNF92

microRNA: hsa-miR-147a
